# MIS12/MIND type complex (GO:0000444)

Organism: Mus musculus
Source: miEAA, GO Annotations indirect mature

microRNAs (5):
- mmu-miR-10a-5p
- mmu-miR-10b-5p
- mmu-miR-3082-5p
- mmu-miR-339-5p
- mmu-miR-706
